Term: celiac disease
Species: Homo sapiens
Database: DISEASES (Jensen lab), experiments channel; confidence from 1 to 5
Description: An autoimmune disease of gastrointestinal tract that is caused by a reaction located in small intestine to gliadin, a prolamin (gluten protein) found in wheat, and similar proteins found in the crops of the tribe Triticeae. The disease is associated with HLA-DQ gene. It has symptom abdominal pain, has symptom constipation, has symptom diarrhea, has symptom nausea and vomiting, and has symptom loss of appetite.
Identifier: DOID:10608
Synonyms: celiac sprue; coeliac disease; Gluten Enteropathies; Gluten Enteropathy; Gluten-Sensitive Enteropathies; gluten-sensitive enteropathy
Parent terms: is a autoimmune disease of gastrointestinal tract; is a Malabsorption Syndromes

Genes annotated directly: confidence 1, TIGA (130):
ACTN1, AIRE, APLF, ARCN1, ARHGAP4, ARL6IP5, AVPR2, BCL9L, BTG4, BTNL2, C1QTNF6, CCDC116, CCR4, CD27, CEP76, CIITA, CLEC16A, CNRIP1, COX5A, CPLX3, CSK, CTSA, CXCR5, CYP1A1, CYP1A2,
CYTH4, DDX6, DEXI, DNMT3L, DUSP22, EXOC2, EZR, FAM219B, FASLG, FBXO48, FLI1, FNDC1, FRMD4B, GATD3, GLB1, GLS, HCFC1, HLA-DRA, ICOSLG, IFT46, IL2RB, IL33R, IRAK1, IRF4, KMT2A,
L1CAM, LEMD2, LMAN1L, LMOD3, LTBR, LTF, MECP2, MLN, MMP9, MPI, MRPL51, NAA10, NCAPD2, NCOA5, NEURL2, NFIA, PCIF1, PFKFB3, PFKL, PHLDB1, PLCH2, PLEK, PLEKHG6, PLTP, POU2AF1,
POU2AF2, POU2AF3, PPIL2, PRKCQ, PRM1, PRM2, PRM3, PWP2, RAC2, RAD51B, RAPH1, RENBP, RIMBP3C, RMI2, RSPH1, RUNX3, SANBR, SCAMP2, SCNN1A, SDF2L1, SLC12A5, SLC37A1, SOCS1, SPATA25, SSTR3,
STAT1, STAT4, SUCO, TAPBPL, TFF1, TFF2, TM2D1, TMEM187, TMEM25, TMPRSS3, TNFRSF1A, TNFSF18, TNP2, TREH, TRIM71, TSBP1, TTC36, TVP23A, UBASH3A, UBE2L3, ULK3, UPK2, VAMP1, XCR1, YDJC,
YPEL1, ZFP36L1, ZNF335, ZSWIM1, ZSWIM3

Genes annotated directly: confidence 2, TIGA (65):
- ARPC5 (actin related protein 2/3 complex subunit 5)
- SH2B3 (SH2B adaptor protein 3)
- SLC9A2 (solute carrier family 9 member A2)
- ADAD1 (adenosine deaminase domain containing 1)
- HLA-DQA1 (major histocompatibility complex, class II, DQ alpha 1)
- HLA-DRB1 (major histocompatibility complex, class II, DR beta 1)
- UBE2E3 (ubiquitin conjugating enzyme E2 E3)
- ELMO1 (engulfment and cell motility 1)
- RGS21 (regulator of G protein signaling 21)
- IL21 (interleukin 21)
- SCHIP1 (schwannomin interacting protein 1)
- RSPH3 (radial spoke head 3)
- IL12A (interleukin 12A)
- PSMG2 (proteasome assembly chaperone 2)
- TMEM39A (transmembrane protein 39A)
- IL2 (interleukin 2)
- PANK4 (pantothenate kinase 4 (inactive))
- ZCCHC24 (zinc finger CCHC-type containing 24)
- TAGAP (T cell activation RhoGTPase activating protein)
- INAVA (innate immunity activator)
- BBS12 (Bardet-Biedl syndrome 12)
- RGL1 (ral guanine nucleotide dissociation stimulator like 1)
- CCR2 (C-C motif chemokine receptor 2)
- PEX13 (peroxisomal biogenesis factor 13)
- HES5 (hes family bHLH transcription factor 5)
- PHETA1 (PH domain containing endocytic trafficking adaptor 1)
- SLC9A4 (solute carrier family 9 member A4)
- BLTP1 (bridge-like lipid transfer protein family member 1)
- REL (REL proto-oncogene, NF-kB subunit)
- KIF21B (kinesin family member 21B)
- PUS10 (pseudouridine synthase 10)
- PTPRK (protein tyrosine phosphatase receptor type K)
- CD28 (CD28 molecule)
- CAMSAP2 (calmodulin regulated spectrin associated protein family member 2)
- TNFRSF14 (TNF receptor superfamily member 14)
- CCR5 (C-C motif chemokine receptor 5)
- GPR25 (G protein-coupled receptor 25)
- ATXN2 (ataxin 2)
- APOBEC4 (apolipoprotein B mRNA editing enzyme catalytic polypeptide like 4)
- ARHGAP31 (Rho GTPase activating protein 31)
- THEMIS (thymocyte selection associated)
- CUX2 (cut like homeobox 2)
- CTLA4 (cytotoxic T-lymphocyte associated protein 4)
- NCF2 (neutrophil cytosolic factor 2)
- PRXL2B (peroxiredoxin like 2B)
- LPP (LIM domain containing preferred translocation partner in lipoma)
- CCRL2 (C-C motif chemokine receptor like 2)
- SMG7 (SMG7 nonsense mediated mRNA decay factor)
- RGS1 (regulator of G protein signaling 1)
- MMEL1 (membrane metalloendopeptidase like 1)
- ETS1 (ETS proto-oncogene 1, transcription factor)
- PPIF (peptidylprolyl isomerase F)
- IL18R1 (interleukin 18 receptor 1)
- ICOS (inducible T cell costimulator)
- ZMIZ1 (zinc finger MIZ-type containing 1)
- BACH2 (BACH transcriptional regulator 2)
- RGS13 (regulator of G protein signaling 13)
- BRAP (BRCA1 associated protein)
- TTC34 (tetratricopeptide repeat domain 34)
- PTPN2 (protein tyrosine phosphatase non-receptor type 2)
- IL18RAP (interleukin 18 receptor accessory protein)
- TIMMDC1 (translocase of inner mitochondrial membrane domain containing 1)
- POGLUT1 (protein O-glucosyltransferase 1)
- CCR1 (C-C motif chemokine receptor 1)
- CCR3 (C-C motif chemokine receptor 3)
